Organism: Rattus norvegicus
Source: Gene Ontology annotations
Aspect: cellular component
Evidence codes: IEA electronic annotation; ISO sequence orthology

Genes annotated directly (1):
- Cenpa (centromere protein A): located in, IEA; ISO

Further genes annotated to more specific terms (39):
H2bc27 Hist1h2ao H2bc18 Hist1h2an hist1h2ail2 H2ac18 Hist1h2bo H2ac20 Hist1h2ai H4cl1 H2ac12 H2ac25 Hist1h2af Hist1h2bq H2ac10 H2ac21 H2bc12 H2ax LOC100910554 H2bc12l1 H2bc3 Hist2h2aa2 Hist1h2ah H2bc6 H2ac1
H2bc14 H2ac4 Hist1h2al1 H2bcl2 H2bcl1 H2ac23 H4c1 H4c14 H2bc21 H3f3al3 H2bc8 Hist1h2ac H2aj H4c8

GO term: CENP-A containing chromatin
The specialized chromatin located in the centromeric core region or the entire centromeric region in organisms with point centromeres, which is enriched for CENP-A-containing nucleosomes. This chromatin forms a 3-dimensional structure which provides a platform for kinetochore assembly and microtubule attachment.
Identifier: GO:0061638
Synonyms: centromeric core region chromatin; chromatin containing CENP-A
Parent terms: is a chromatin; part of chromosome, centromeric core domain
Child terms with annotated genes: CENP-A containing nucleosome (40)
